PROGESTERONE
Homo sapiens, DGIdb

Targets (58):
- ALDH1A1 (aldehyde dehydrogenase 1 family member A1): DTC
- TGM2 (transglutaminase 2): NCI
- CYP2D6 (cytochrome P450 family 2 subfamily D member 6 (gene/pseudogene)): DTC
- CYP2C19 (cytochrome P450 family 2 subfamily C member 19): DTC
- RNASEH2A (ribonuclease H2 subunit A): NCI
- PAX2 (paired box 2): NCI
- PMP22 (peripheral myelin protein 22): NCI
- CATSPER3 (cation channel sperm associated 3): activator; GuideToPharmacology
- CTSC (cathepsin C): NCI
- SLC2A1 (solute carrier family 2 member 1): NCI
- TRPC5 (transient receptor potential cation channel subfamily C member 5): blocker; GuideToPharmacology
- TAT (tyrosine aminotransferase): NCI
- ATF3 (activating transcription factor 3): NCI
- MAPK1 (mitogen-activated protein kinase 1): DTC
- CP (ceruloplasmin): NCI
- AKR1C1 (aldo-keto reductase family 1 member C1): NCI
- PI3 (peptidase inhibitor 3): NCI
- ESR1 (estrogen receptor 1): TEND, TdgClinicalTrial
- ROCK2 (Rho associated coiled-coil containing protein kinase 2): NCI
- ATP7A (ATPase copper transporting alpha): NCI
- PRKAB1 (protein kinase AMP-activated non-catalytic subunit beta 1): NCI
- CATSPER1 (cation channel sperm associated 1): activator; GuideToPharmacology
- CARTPT (CART prepropeptide): NCI
- CATSPER2 (cation channel sperm associated 2): activator; GuideToPharmacology
- STS (steroid sulfatase): NCI
- PROC (protein C, inactivator of coagulation factors Va and VIIIa): FDA
- ABCB1 (ATP binding cassette subfamily B member 1): PharmGKB
- PGR (progesterone receptor): agonist; ChEMBL, DTC, GuideToPharmacology, TEND, TTD, TdgClinicalTrial
- PIK3CB (phosphatidylinositol-4,5-bisphosphate 3-kinase catalytic subunit beta): NCI
- NME2 (NME/NM23 nucleoside diphosphate kinase 2): NCI
- TARDBP (TAR DNA binding protein): DTC
- PROS1 (protein S): FDA
- AR (androgen receptor): DTC
- TDP1 (tyrosyl-DNA phosphodiesterase 1): DTC
- NPPC (natriuretic peptide C): NCI
- SERPINC1 (serpin family C member 1): FDA
- ABL1 (ABL proto-oncogene 1, non-receptor tyrosine kinase): NCI
- TPM3 (tropomyosin 3): NCI
- CR2 (complement C3d receptor 2): NCI
- NFE2L2 (NFE2 like bZIP transcription factor 2): DTC
- NR1I2 (nuclear receptor subfamily 1 group I member 2): PharmGKB
- OXTR (oxytocin receptor): NCI
- RORC (RAR related orphan receptor C): DTC
- NR3C2 (nuclear receptor subfamily 3 group C member 2): inhibitor; GuideToPharmacology, TdgClinicalTrial
- PZP (PZP alpha-2-macroglobulin like): NCI
- CYP2C9 (cytochrome P450 family 2 subfamily C member 9): DTC
- IL2RA (interleukin 2 receptor subunit alpha): NCI
- SLC2A4 (solute carrier family 2 member 4): NCI
- NR3C1 (nuclear receptor subfamily 3 group C member 1): DTC
- CYP3A5 (cytochrome P450 family 3 subfamily A member 5): PharmGKB
- PTEN (phosphatase and tensin homolog): NCI
- NRG1 (neuregulin 1): NCI
- EPHB1 (EPH receptor B1): NCI
- CYP1A2 (cytochrome P450 family 1 subfamily A member 2): DTC
- GFAP (glial fibrillary acidic protein): NCI
- RXRA (retinoid X receptor alpha): DTC
- CATSPER4 (cation channel sperm associated 4): activator; GuideToPharmacology
- CYP3A4 (cytochrome P450 family 3 subfamily A member 4): DTC
